positive regulation of CD8-positive, alpha-beta T cell proliferation
Macaca mulatta, Gene Ontology annotations

Any process that activates or increases the frequency, rate or extent of CD8-positive, alpha-beta T cell proliferation.

Identifier: GO:2000566
Parent terms: is a positive regulation of alpha-beta T cell proliferation; is a regulation of CD8-positive, alpha-beta T cell proliferation; is a positive regulation of CD8-positive, alpha-beta T cell activation
Regulates: positively regulates CD8-positive, alpha-beta T cell proliferation
Aspect: biological process
Evidence codes: IEA electronic annotation

Genes annotated directly (2):
- MAMU-E (major histocompatibility complex, class I, E): involved in, IEA
- PTPN22 (protein tyrosine phosphatase non-receptor type 22): involved in, IEA
